Structure: RIR
Species: Caenorhabditis elegans
Database: WormBase anatomy annotations
Description: Neuron class of one ring interneuron.
Identifier: WBbt:0005047
Parent terms: is a interneuron; is a head neuron; is a nerve ring neuron; is a embryonic cell; part of ventral ganglion (ant)

Genes expressed here (8):
- cho-1 (High-affinity choline transporter 1): WBPaper00049020; WBPaper00060815 | enriched, WBPaper00061651
- pha-4 (Defective pharyngeal development protein 4): WBPaper00031983
- efn-2 (Ephrin RBD domain-containing protein): WBPaper00044067
- mbr-1 (Mblk-1-related factor 1): WBPaper00060815 | enriched, WBPaper00065841 | uncertain, WBPaper00026753
- unc-86 (Transcription factor unc-86): WBPaper00001357; WBPaper00060123; WBPaper00060815 | enriched, WBPaper00061651; WBPaper00065841
- glr-2 (Glutamate receptor 2): WBPaper00004567; WBPaper00024385 | enriched, WBPaper00061651; WBPaper00065841
- unc-17 (Vesicular acetylcholine transporter unc-17): WBPaper00049020
- nhr-67 (Nuclear hormone receptor family member nhr-67): WBPaper00035106 | enriched, WBPaper00061651; WBPaper00065841

Genes expressed here: WBPaper00060123 (16):
ceh-100, ceh-21, ceh-30, ceh-38, ceh-39, ceh-41, ceh-44, ceh-48, ceh-58, ceh-74, ceh-82, ceh-88, ceh-89, nsy-7, zag-1, zfh-2

Genes expressed here: enriched, WBPaper00061651 (46):
- akap-1 (KH domain-containing protein akap-1;Tudor domain-containing protein)
- apl-1 (Amyloid-beta-like protein)
- B0361.4 (globin)
- C17H12.11 (UPF0506 domain-containing protein)
- C50F4.6 (Cold-shock protein)
- cah-4 (Alpha-carbonic anhydrase domain-containing protein)
- cysl-1 (Cysteine synthase 1)
- dmd-6 (DM domain-containing protein)
- egl-21 (Carboxypeptidase E)
- egl-3 (Neuroendocrine convertase 2)
- egl-9 (Hypoxia-inducible factor prolyl hydroxylase)
- F30F8.5 (MATH domain-containing protein)
- F39H12.3 (RIIa domain-containing protein)
- F44E5.5 (Heat shock protein 70)
- F54G2.1 (BAI1-associated protein 3)
- flp-24 (VPSAGDMMVRF-amide)
- glb-20 (GLOBIN domain-containing protein)
- hen-1 (HEsitatioN behavior)
- hsp-16.2 (Heat shock protein hsp-16.2;SHSP domain-containing protein)
- hsp-16.41 (Heat shock protein Hsp-16.41)
- ipgm-1 (2,3-bisphosphoglycerate-independent phosphoglycerate mutase)
- K07B1.4 (Acyltransferase)
- K10B2.4 (Protein Asterix)
- kin-29 (Serine/threonine-protein kinase kin-29)
- linc-7 (ncRNA)
- lmd-3 (LysM domain-containing protein;Oxidation resistance protein 1)
- M01H9.3 (uncharacterized protein)
- mdh-1 (Malate dehydrogenase, cytoplasmic)
- mdt-26 (TFIIS N-terminal domain-containing protein)
- mec-2 (Band 7 domain-containing protein;Mechanosensory protein 2)
- nfki-1 (ANK repeat-containing protein nipk-1)
- nlp-57 (Neuropeptide-Like Protein)
- nssp-70 (Protein sleepless)
- ntl-2.2 (NOT2/NOT3/NOT5 C-terminal domain-containing protein)
- par-5 (14-3-3 domain-containing protein;14-3-3-like protein 1)
- pck-1 (Phosphoenolpyruvate carboxykinase)
- rbf-1 (Rabphilin-1)
- rgs-2 (RGS domain-containing protein;Regulator of G-protein signaling rgs-2)
- T02E9.5 (uncharacterized protein)
- T06F4.1 (uncharacterized protein)
- unc-14 (RUN domain-containing protein)
- Y37F4.1 (BAR domain-containing protein)
- Y41C4A.17 (ncRNA)
- Y53F4B.45 (ncRNA)
- Y94H6A.10 (Ulp1 protease family, C-terminal catalytic domain containing protein)
- ZC443.4 (DUF659 domain-containing protein)

Genes expressed here: enriched, WBPaper00061651; WBPaper00065841 (52):
abcx-1 arrd-17 C10A4.3 C10E2.5 C27H5.6 C34B4.3 C35E7.11 C39B10.1 C50E3.5 cah-1 cbn-1 chhy-1 daf-28 droe-4 F18A11.5 F20D6.8 F31B12.4 F32B5.2 flp-34 glb-13 gpa-2 gst-11 ins-18 ins-25 ins-29
ins-3 K07D4.4 K09H11.6 K10C9.1 kvs-3 lag-1 M6.4 ncx-4 nkcc-1 nlp-41 nlp-47 nlp-52 nssp-13 nssp-18 nssp-2 nssp-29 nssp-48 nssp-56 nssp-67 paf-2 pfas-1 ptr-5 set-18 ssr-2 T05B9.2
unc-6 W05E10.2

Genes expressed here: enriched, WBPaper00065841 (144):
- abts-3 (Bicarbonate transporter-like transmembrane domain-containing protein)
- acbp-7 (ACB domain-containing protein)
- ace-3 (Carboxylic ester hydrolase)
- acr-8 (AcetylCholine Receptor)
- ador-1 (G-protein coupled receptors family 1 profile domain-containing protein)
- arcp-1 (ANK_REP_REGION domain-containing protein)
- B0507.3 (Extensin-like;Mediator of RNA polymerase II transcription subunit 15)
- B0524.5 (uncharacterized protein)
- C03C10.2 (Putative casein kinase I C03C10.2)
- C03C10.5 (uncharacterized protein)
- C04E6.8 (DUF4440 domain-containing protein)
- C08G5.6 (7TM_GPCR_Srx domain-containing protein)
- C09G9.5 (ABC2_membrane domain-containing protein;MARVEL domain-containing protein)
- C12D8.9 (DUF3501 family protein)
- C17F3.3 (uncharacterized protein)
- C27A7.8 (ShKT domain-containing protein;Thrombospondin type 1 domain protein)
- C33B4.4 (uncharacterized protein)
- C35D10.12 (Methyltransferase type 11 domain-containing protein)
- C35E7.2 (Reverse transcriptase domain-containing protein)
- C36B7.1 (dual-specificity kinase)
- C37C3.11 (DUF2975 domain-containing protein)
- C38H2.3 (Wsv136)
- C43E11.12 (Transcription factor TFIIIC triple barrel domain-containing protein)
- C48D1.5 (Glycoprotein;Recep_L_domain domain-containing protein)
- C50E3.6 (Ig-like domain-containing protein)
- C54E10.3 (G-protein coupled receptors family 1 profile domain-containing protein)
- C56G2.4 (uncharacterized protein)
- cat-1 (Major facilitator superfamily (MFS) profile domain-containing protein)
- che-7 (Innexin)
- clec-92 (C-type lectin domain-containing protein)
- cng-1 (Cyclic nucleotide-binding domain-containing protein)
- cpn-2 (Calponin-homology (CH) domain-containing protein;Transgelin)
- dgk-3 (putative diacylglycerol kinase 3)
- dmsr-1 (G-protein coupled receptor dmsr-1)
- dmsr-2 (G-protein coupled receptors family 1 profile domain-containing protein)
- dop-5 (G-protein coupled receptors family 1 profile domain-containing protein)
- F19C6.3 (VWFC domain-containing protein)
- F20A1.2 (G-protein coupled receptors family 1 profile domain-containing protein)
- F22F7.7 (Gamma-glutamylcyclotransferase;glutathione-specific gamma-glutamylcyclotransferase)
- F30A10.15 (uncharacterized protein)
- F35H12.6 (Movement protein)
- F40A3.4 (Envelope glycoprotein N)
- F52D10.4 (G-protein coupled receptors family 1 profile domain-containing protein)
- F59B10.7 (ncRNA)
- flp-28 (FMRF-Like Peptide)
- flp-4 (FMRF-Like Peptide)
- flp-9 (KPSFVRF-amide 2)
- frpr-18 (FMRFamide peptide receptor frpr-18)
- frpr-4 (G-protein coupled receptors family 1 profile domain-containing protein)
- frpr-6 (G-protein coupled receptors family 1 profile domain-containing protein)
- glb-10 (Globin domain-containing protein)
- glb-21 (Globin domain-containing protein)
- glb-29 (Globin domain-containing protein)
- glb-32 (Globin domain-containing protein)
- glb-4 (GLOBIN domain-containing protein)
- glc-3 (Ig-like domain-containing protein)
- glc-4 (Glutamate-gated ChLoride channel)
- gnrr-5 (G-protein coupled receptors family 1 profile domain-containing protein)
- H37A05.4 (FIP (Fungus-Induced Protein) Related;uncharacterized protein)
- jnk-1 (Stress-activated protein kinase jnk-1)
- K02A11.7 (ncRNA)
- K07H8.12 (uncharacterized protein)
- kqt-3 (Potassium voltage-gated channel subfamily KQT member 1)
- kvs-1 (BTB domain-containing protein)
- kvs-2 (BTB domain-containing protein)
- lgc-10 (Neur_chan_LBD domain-containing protein)
- lgc-30 (Neurotransmitter-gated ion-channel ligand-binding domain-containing protein)
- lgc-52 (Ligand-gated ion channel 50)
- lips-5 (Lipase)
- lron-15 (Chaoptin)
- M03C11.9 (uncharacterized protein)
- molo-1 (MOLO1 domain-containing protein)
- mps-1 (MiRP K channel accessory Subunit)
- nca-2 (Ion transport domain-containing protein)
- nhr-158 (Nuclear Hormone Receptor family)
- nhr-236 (Nuclear receptor domain-containing protein)
- nlp-35 (Neuropeptide-Like Protein)
- nlp-59 (Neuropeptide-Like Protein)
- npr-16 (G-protein coupled receptors family 1 profile domain-containing protein)
- npr-17 (putative G-protein coupled receptor C06G4.5)
- npr-20 (Thyrotropin-releasing hormone receptor)
- npr-32 (G-protein coupled receptors family 1 profile domain-containing protein)
- npr-36 (G-protein coupled receptors family 1 profile domain-containing protein)
- npr-4 (G-protein coupled receptors family 1 profile domain-containing protein)
- npr-6 (G-protein coupled receptors family 1 profile domain-containing protein)
- npr-7 (G-protein coupled receptors family 1 profile domain-containing protein)
- nssp-46 (CaeNaCin (Caenorhabditis bacteriocin))
- nssp-51 (Neuropeptide-Like Protein)
- nssp-62 (Neuropeptide-Like Protein)
- nssp-83 (Neuropeptide-Like Protein)
- nssp-89 (Neuropeptide-Like Protein)
- odr-1 (guanylate cyclase)
- pept-3 (Peptide transporter 3)
- pgp-12 (P-GlycoProtein related)
- R01E6.7 (DUF19 domain-containing protein)
- R05G6.1 (Phospholipid scramblase)
- R07A4.2 (uncharacterized protein)
- R12B2.8 (ORF6)
- rga-6 (Rho-GAP domain-containing protein)
- sdz-13 (SKN-1 Dependent Zygotic transcript)
- ser-4 (G-protein coupled receptors family 1 profile domain-containing protein)
- ser-6 (G-protein coupled receptors family 1 profile domain-containing protein)
- slcr-46.1 (SoLute Carrier family Related)
- slt-1 (Slit homolog 1 protein)
- sol-1 (Suppressor of lurcher protein 1)
- spp-22 (Saposin B-type domain-containing protein)
- srd-49 (G-protein coupled receptors family 1 profile domain-containing protein)
- srd-51 (Serpentine receptor class delta-51)
- sre-4 (Serpentine Receptor, class E (Epsilon))
- sre-6 (Serpentine receptor class epsilon-6)
- srg-69 (Serpentine receptor class gamma-69)
- srh-68 (Serpentine Receptor, class H)
- sri-18 (Serpentine Receptor, class T)
- srlf-11 (SXP/RAL-2 family protein Ani s 5-like cation-binding domain-containing protein)
- srn-1 (G protein-coupled receptor)
- srsx-16 (G-protein coupled receptors family 1 profile domain-containing protein)
- srsx-28 (G-protein coupled receptors family 1 profile domain-containing protein)
- srsx-30 (G-protein coupled receptors family 1 profile domain-containing protein)
- srt-53 (Serpentine Receptor, class T)
- srx-124 (pseudo)
- srxa-2 (G_PROTEIN_RECEP_F1_2 domain-containing protein)
- srxa-5 (G_PROTEIN_RECEP_F1_2 domain-containing protein)
- syx-18 (t-SNARE coiled-coil homology domain-containing protein)
- T03G11.10 (DUF19 domain-containing protein)
- T12A7.7 (pseudo)
- T13C2.7 (uncharacterized protein)
- T17H7.7 (Mucin-5AC)
- T26H10.4 (ncRNA)
- tkr-1 (putative G-protein coupled receptor tkr-1)
- ugt-47 (Putative UDP-glucuronosyltransferase ugt-47)
- unc-130 (Forkhead box protein unc-130)
- xtr-1 (MX region of TRA-2 Related)
- Y37A1A.4 (FAM65 N-terminal domain-containing protein)
- Y43F8B.20 (T20D4.11-like domain-containing protein)
- Y4C6B.2 (Amino acid transporter transmembrane domain-containing protein)
- Y57A10C.9 (G_PROTEIN_RECEP_F1_2 domain-containing protein)
- Y73B6A.16 (ncRNA)
- Y73B6A.2 (pseudo)
- Y77E11A.12 (GRAM domain-containing protein)
- ZC266.1 (G-protein coupled receptors family 1 profile domain-containing protein)
- ZC404.15 (uncharacterized protein)
- ZC581.9 (Protein kinase domain-containing protein)
- ZK250.2 (DUF281 domain-containing protein)
- ZK470.14 (G_PROTEIN_RECEP_F1_2 domain-containing protein)
